# Liver-endothelial Cell

Organism: Homo sapiens
Source: Enrichr library Tabula Sapiens
Set type: marker genes of a cell type
Resource: https://tabula-sapiens-portal.ds.czbiohub.org/

Genes (100):
AIF1 ALB ATP5F1E B2M C1QA C1QB C1QC C5AR1 CD163 CD74 CEBPB CST3 CTSB CTSS CYBA EEF1A1 EIF1 EREG FOS FTH1 FTL GPX1 HSP90AA1 IER3 IL1B
LAPTM5 LYZ MT-ATP6 MT-CO1 MT-CO2 MT-CO3 MT-CYB MT-ND1 MT-ND2 MT-ND3 MT-ND4 MT-ND5 NFKBIA OAZ1 PTMA RACK1 RNASE1 RPL11 RPL12 RPL13A RPL18 RPL18A RPL19 RPL28 RPL29
RPL30 RPL32 RPL34 RPL36 RPL37 RPL37A RPL39 RPL41 RPL6 RPL7A RPL8 RPLP1 RPLP2 RPS11 RPS13 RPS14 RPS15 RPS16 RPS18 RPS19 RPS2 RPS23 RPS24 RPS27 RPS27A
RPS28 RPS29 RPS3 RPS4X RPS6 RPS8 RPS9 S100A11 S100A4 S100A6 S100A8 S100A9 SH3BGRL3 SOD2 SRGN THBS1 TIMP1 TMSB10 TMSB4X TNFAIP3 TPT1 TXNIP TYROBP UBA52 VIM
